GO term: retinol metabolic process
Species: Bos taurus
Database: Gene Ontology annotations
Description: The chemical reactions and pathways involving retinol, one of the three compounds that makes up vitamin A.
Identifier: GO:0042572
Synonyms: retinol metabolism; vitamin A1 alcohol metabolic process; vitamin A1 alcohol metabolism; vitamin A1 metabolic process; vitamin A1 metabolism
Parent terms: is a retinoid metabolic process; is a primary alcohol metabolic process; is a hormone metabolic process; is a olefinic compound metabolic process
Aspect: biological process
Evidence codes: IBA biological aspect of ancestor; IDA direct assay; IEA electronic annotation; ISS sequence or structural similarity

Genes annotated directly (7):
- RDH12 (retinol dehydrogenase 12): involved in, IEA; ISS
- RBP1 (retinol binding protein 1): involved in, ISS
- RDH8 (retinol dehydrogenase 8): involved in, IEA; IBA
- LRAT (lecithin retinol acyltransferase): involved in, IEA; IBA; ISS
- RETSAT (retinol saturase): involved in, IBA; IEA
- RDH5 (retinol dehydrogenase 5): involved in, IDA PMID:7544779; IEA
- RDH14 (retinol dehydrogenase 14): involved in, ISS; IEA

Genes annotated directly: involved in, IEA (21):
- LIPE (lipase E, hormone sensitive type)
- AWAT2 (acyl-CoA wax alcohol acyltransferase 2)
- DGAT2 (diacylglycerol O-acyltransferase 2)
- CYP1A1 (cytochrome P450 family 1 subfamily A member 1)
- CYP1B1 (cytochrome P450 family 1 subfamily B member 1)
- DHRS4 (dehydrogenase/reductase 4)
- RPE65 (retinoid isomerohydrolase RPE65)
- PNPLA4 (patatin like phospholipase domain containing 4)
- PNLIP (pancreatic lipase)
- RDH13 (retinol dehydrogenase 13)
- RDH10 (retinol dehydrogenase 10)
- ALDH1A1 (aldehyde dehydrogenase 1 family member A1)
- AKR1B1 (aldo-keto reductase family 1, member B1 (aldose reductase))
- CEL (carboxyl ester lipase)
- PNPLA2 (patatin like phospholipase domain containing 2)
- DHRS3 (dehydrogenase/reductase 3)
- SDR16C5 (short chain dehydrogenase/reductase family 16C member 5)
- RDH11 (retinol dehydrogenase 11)
- DHRS7 (dehydrogenase/reductase 7)
- CYP1A2 (cytochrome P450 family 1 subfamily A member 2)
- DGAT1 (diacylglycerol O-acyltransferase 1)

Genes annotated directly: involved in, IBA (6):
- SDR9C7 (short chain dehydrogenase/reductase family 9C member 7)
- HSD17B6 (hydroxysteroid 17-beta dehydrogenase 6)
- ADH1C (alcohol dehydrogenase 1C (class I), gamma polypeptide)
- RDH16 (retinol dehydrogenase 16 (all-trans))
- A0A3Q1NIN1
- ADH7 (alcohol dehydrogenase 7 (class IV), mu or sigma polypeptide)
